Disease: Carvajal syndrome
Species: Rattus norvegicus
Database: Rat Genome Database disease ontology annotations
Description: A Naxos disease that is characterized by dilated cardiomyopathy, woolly hair, and keratoderma that has material basis in homozygous mutation in the desmoplakin gene on chromosome 6p24.
Identifier: DOID:0090128
Synonyms: ARRHYTHMOGENIC CARDIOMYOPATHY WITH WOOLY HAIR AND KERATODERMA; DCWHK; dilated cardiomyopathy with woolly hair and keratoderma; dilated cardiomyopathy, woolly hair, keratoderma; Epidermolytic palmoplantar keratoderma, woolly hair, and dilated cardiomyopathy; palmoplantar keratoderma with left ventricular cardiomyopathy and woolly hair
Parent terms: is a palmoplantar keratoderma and woolly hair; is a Naxos disease; is a dilated cardiomyopathy; is a syndrome
Child terms with annotated genes: Dilated Cardiomyopathy with Woolly Hair, Keratoderma, and Tooth Agenesis (1)
Evidence codes: ISO sequence orthology; ISS sequence or structural similarity

Genes annotated directly (2):
- Dsp (desmoplakin): ISO from OMIM; ISO from ClinVar PMID:10594734; ISO from CTD PMID:21193976; 1 more
- Snrnp48 (small nuclear ribonucleoprotein U11/U12 subunit 48): ISO from ClinVar PMID:28492532
